# ONECUT2 (one cut homeobox 2) (part 1 of 5)

Organism: Homo sapiens
Source: GTRD 20.06
Method: at least one ChIP-seq meta-cluster of the factor in the promoter, -1000 to +100 bp from the transcription start site

Bound genes (13765):
A1BG A2M A2M-AS1 A2ML1 A2MP1 AACS AADAC AADAT AAGAB AAK1 AARS2 AASDH AASDHPPT AASS AATF ABCA1 ABCA10 ABCA11P ABCA12 ABCA15P ABCA17P ABCA4 ABCA5 ABCA8 ABCA9
ABCA9-AS1 ABCB1 ABCB11 ABCB4 ABCB5 ABCB7 ABCB8 ABCB9 ABCC1 ABCC10 ABCC11 ABCC12 ABCC3 ABCC4 ABCC5 ABCC5-AS1 ABCC8 ABCD2 ABCD3 ABCD4 ABCE1 ABCF1 ABCF2 ABCF3 ABCG1
ABHD10 ABHD12 ABHD12B ABHD13 ABHD14A ABHD14A-ACY1 ABHD14B ABHD16A ABHD18 ABHD2 ABHD4 ABHD5 ABI1 ABI2 ABI3BP ABITRAM ABL1 ABLIM1 ABR ABRACL ABRAXAS1 ABT1 ABTB2 AC002398.1 AC002456.1
AC002480.2 AC002553.1 AC002558.2 AC003982.1 AC003988.1 AC003991.1 AC004052.1 AC004053.1 AC004069.1 AC004147.3 AC004231.3 AC004241.3 AC004448.1 AC004461.2 AC004477.3 AC004492.1 AC004584.1 AC004656.1 AC004801.3 AC004803.1 AC004830.2 AC004832.5 AC004839.2 AC004870.4 AC004888.1
AC004908.1 AC004908.3 AC004943.1 AC004975.2 AC005070.3 AC005154.3 AC005280.1 AC005288.1 AC005307.1 AC005332.1 AC005332.3 AC005332.4 AC005342.1 AC005355.1 AC005381.1 AC005523.1 AC005537.1 AC005562.1 AC005592.1 AC005597.1 AC005614.1 AC005618.3 AC005632.3 AC005632.5 AC005674.2
AC005703.1 AC005759.1 AC005828.4 AC005884.2 AC005899.8 AC005912.2 AC005920.2 AC005972.1 AC005972.3 AC006041.1 AC006055.1 AC006146.1 AC006159.1 AC006159.2 AC006249.1 AC006299.1 AC006449.6 AC006450.2 AC006460.1 AC006504.7 AC006581.1 AC006946.3 AC006974.1 AC007014.1 AC007014.2
AC007029.1 AC007036.2 AC007038.2 AC007106.1 AC007216.3 AC007285.2 AC007375.3 AC007406.1 AC007463.1 AC007485.1 AC007491.1 AC007496.1 AC007497.1 AC007557.3 AC007566.1 AC007599.2 AC007620.2 AC007655.1 AC007686.2 AC007687.1 AC007731.3 AC007749.1 AC007786.2 AC007823.1 AC007879.1
AC007922.1 AC007950.2 AC007998.4 AC008033.3 AC008083.2 AC008083.3 AC008115.2 AC008268.1 AC008269.1 AC008269.2 AC008438.2 AC008440.3 AC008443.4 AC008543.4 AC008549.2 AC008572.1 AC008581.1 AC008601.1 AC008608.2 AC008627.1 AC008632.1 AC008662.1 AC008703.1 AC008731.1 AC008741.1
AC008750.4 AC008763.1 AC008764.2 AC008764.3 AC008764.5 AC008780.1 AC008805.2 AC008840.1 AC008877.1 AC008937.3 AC008945.1 AC008957.2 AC009021.2 AC009054.1 AC009097.3 AC009118.1 AC009118.2 AC009120.2 AC009120.4 AC009126.1 AC009127.1 AC009133.4 AC009159.2 AC009163.7 AC009229.2
AC009248.2 AC009269.3 AC009269.4 AC009271.1 AC009303.3 AC009318.2 AC009318.3 AC009387.1 AC009403.2 AC009464.1 AC009478.1 AC009486.1 AC009495.1 AC009495.2 AC009522.1 AC009560.1 AC009686.1 AC009754.1 AC009779.5 AC009803.2 AC009812.1 AC009961.1 AC009974.1 AC009975.2 AC009996.1
AC010132.4 AC010198.1 AC010273.3 AC010280.1 AC010307.3 AC010327.5 AC010329.1 AC010333.3 AC010387.1 AC010401.2 AC010406.1 AC010422.4 AC010511.1 AC010531.5 AC010542.2 AC010719.1 AC010722.1 AC010729.2 AC010731.2 AC010761.1 AC010761.6 AC010834.3 AC010997.3 AC010998.2 AC010999.1
AC011284.1 AC011287.2 AC011352.1 AC011410.1 AC011445.2 AC011456.1 AC011468.3 AC011468.5 AC011477.2 AC011507.1 AC011586.1 AC011726.2 AC011731.1 AC011773.1 AC011815.1 AC011891.2 AC012055.1 AC012065.3 AC012081.1 AC012150.2 AC012254.3 AC012307.1 AC012313.9 AC012321.1 AC012358.3
AC012409.1 AC012442.2 AC012462.2 AC012501.2 AC012506.2 AC012588.1 AC012615.5 AC012640.1 AC013391.2 AC013394.1 AC013451.2 AC013472.2 AC013565.3 AC015540.1 AC015674.1 AC015726.1 AC015802.3 AC015802.4 AC015802.5 AC015813.1 AC015845.2 AC015849.2 AC015853.1 AC015911.2 AC015912.3
AC015936.2 AC015961.1 AC016027.1 AC016252.1 AC016257.1 AC016405.1 AC016550.2 AC016597.2 AC016716.2 AC016822.1 AC016831.1 AC016876.3 AC016885.1 AC016907.2 AC016993.1 AC016994.1 AC016999.1 AC017053.1 AC018362.1 AC018442.2 AC018521.2 AC018635.2 AC018653.1 AC018690.1 AC019133.1
AC019193.2 AC019197.1 AC019254.1 AC020558.1 AC020634.2 AC020651.1 AC020659.2 AC020743.1 AC020743.3 AC020891.1 AC020910.2 AC020910.5 AC020978.3 AC020978.4 AC020978.7 AC021594.2 AC021713.1 AC021733.2 AC021818.1 AC022031.1 AC022140.1 AC022166.2 AC022182.1 AC022201.2 AC022211.1
AC022211.3 AC022306.2 AC022336.2 AC022364.1 AC022447.2 AC022498.1 AC022509.3 AC022523.1 AC022634.2 AC022778.1 AC022784.2 AC022784.6 AC023115.1 AC023128.1 AC023137.1 AC023158.2 AC023813.1 AC024267.5 AC024451.4 AC024475.1 AC024575.1 AC024587.2 AC024610.2 AC024681.2 AC024933.1
AC025244.2 AC025265.2 AC025423.4 AC025566.1 AC025627.1 AC025766.1 AC025822.2 AC026124.2 AC026202.3 AC026316.2 AC026320.1 AC026333.3 AC026355.3 AC026461.3 AC026471.1 AC026780.1 AC026780.2 AC026786.2 AC026787.1 AC026979.1 AC026992.1 AC027018.1 AC027279.1 AC027335.1 AC027338.2
AC027682.4 AC027698.1 AC027702.1 AC032019.1 AC034102.3 AC034232.2 AC036222.1 AC036222.2 AC037459.3 AC037487.1 AC040170.1 AC044839.2 AC046130.1 AC048344.4 AC051619.8 AC053513.2 AC055811.1 AC061975.7 AC062032.1 AC063923.2 AC063926.1 AC063962.1 AC064805.1 AC064807.2 AC064807.4
AC064852.1 AC067747.1 AC067750.1 AC067751.1 AC067945.2 AC068025.2 AC068205.1 AC068389.1 AC068389.2 AC068418.2 AC068492.1 AC068675.1 AC068726.1 AC068790.3 AC068790.5 AC068790.6 AC068792.1 AC068888.2 AC068985.1 AC068987.3 AC069079.1 AC069185.1 AC069213.1 AC069234.5 AC072062.1
AC073050.1 AC073176.1 AC073218.1 AC073257.1 AC073288.1 AC073288.2 AC073311.1 AC073316.1 AC073316.2 AC073321.1 AC073323.1 AC073325.1 AC073389.1 AC073508.3 AC073842.1 AC073896.4 AC074044.1 AC074131.1 AC074237.1 AC076968.1 AC078778.1 AC078795.1 AC078802.1 AC078814.1 AC078820.1
AC078846.1 AC078851.1 AC078880.2 AC078880.3 AC078962.3 AC079163.1 AC079203.2 AC079305.1 AC079305.3 AC079322.1 AC079352.1 AC079385.3 AC079411.1 AC079466.2 AC079610.1 AC079612.2 AC079866.2 AC079943.1 AC080013.3 AC080013.5 AC080078.2 AC083801.2 AC083843.2 AC083843.3 AC083880.1
AC084018.2 AC084117.1 AC084346.1 AC084365.1 AC084706.1 AC084782.3 AC084824.5 AC084871.1 AC087164.1 AC087235.2 AC087239.1 AC087280.2 AC087289.4 AC087388.1 AC087392.5 AC087399.1 AC087521.3 AC087620.1 AC087623.2 AC087752.3 AC089984.1 AC089998.2 AC090115.1 AC090150.2 AC090198.1
AC090206.1 AC090236.2 AC090260.1 AC090365.1 AC090377.1 AC090398.1 AC090409.1 AC090425.3 AC090503.2 AC090506.1 AC090527.3 AC090589.2 AC090607.5 AC090617.1 AC090617.2 AC090651.1 AC090772.2 AC090948.3 AC090971.5 AC091173.1 AC091185.1 AC091231.1 AC091564.6 AC091614.1 AC091769.2
AC091820.2 AC091917.2 AC092068.1 AC092070.1 AC092111.2 AC092117.1 AC092119.2 AC092120.1 AC092125.1 AC092140.1 AC092140.2 AC092171.4 AC092295.1 AC092376.2 AC092422.1 AC092440.1 AC092535.4 AC092546.1 AC092567.1 AC092620.2 AC092652.2 AC092669.1 AC092675.1 AC092687.2 AC092687.3
AC092718.4 AC092720.1 AC092747.1 AC092756.1 AC092802.2 AC092807.1 AC092828.1 AC092848.1 AC092941.2 AC092944.1 AC092953.2 AC093010.2 AC093117.1 AC093152.1 AC093277.1 AC093423.2 AC093607.1 AC093627.7 AC093639.1 AC093689.1 AC093726.2 AC093810.1 AC093857.1 AC096540.1 AC096577.1
AC096586.1 AC096588.1 AC096631.1 AC096637.1 AC096736.1 AC096947.1 AC097065.2 AC097110.1 AC097372.1 AC097372.4 AC097468.3 AC097658.2 AC097716.1 AC098850.2 AC098934.4 AC099066.1 AC099524.1 AC099541.1 AC099542.1 AC100778.2 AC100778.3 AC100782.1 AC100871.2 AC103591.3 AC103724.3
AC103739.2 AC103764.1 AC103769.1 AC103808.2 AC103952.1 AC103993.1 AC104123.1 AC104170.2 AC104445.1 AC104461.1 AC104506.1 AC104521.1 AC104564.3 AC104564.5 AC104662.2 AC104777.1 AC104777.2 AC104791.1 AC104984.3 AC104985.1 AC104996.1 AC105094.2 AC105227.1 AC105384.1 AC106028.2
AC106028.5 AC106037.3 AC106706.1 AC106744.2 AC106791.2 AC106858.1 AC106873.1 AC106874.1 AC107241.1 AC107294.1 AC107373.2 AC107375.1 AC107463.1 AC107952.2 AC107993.1 AC108051.1 AC108066.1 AC108099.1 AC108156.1 AC108449.2 AC108463.3 AC108482.1 AC108488.2 AC108681.1 AC108693.2
AC108704.1 AC108727.1 AC108751.4 AC108865.2 AC109471.1 AC110285.6 AC110597.3 AC110603.1 AC110769.2 AC111198.1 AC112495.1 AC113146.1 AC113192.3 AC114271.1 AC114760.2 AC114763.2 AC114939.1 AC114956.1 AC116025.2 AC116447.1 AC116667.1 AC117386.2 AC117490.2 AC118553.1 AC118658.1
AC118754.2 AC118755.1 AC119427.1 AC120024.1 AC120349.1 AC121154.1 AC123595.2 AC124067.4 AC124276.1 AC124303.1 AC124784.1 AC124944.1 AC125421.2 AC125494.2 AC125603.1 AC126177.3 AC127002.2 AC128687.2 AC128707.1 AC129492.2 AC130324.3 AC131235.3 AC131238.1 AC131934.1 AC131971.1
AC132872.1 AC133552.5 AC134043.2 AC134349.1 AC134772.1 AC135048.2 AC135178.4 AC135279.4 AC135388.1 AC135507.1 AC135803.1 AC135895.1 AC136424.2 AC136475.3 AC136489.1 AC137735.1 AC138058.1 AC138932.5 AC139100.1 AC139530.1 AC144833.1 AC145285.6 AC145625.1 AC217774.2 AC233280.1
AC234775.3 AC239800.2 AC241644.3 AC242426.2 AC242426.3 AC243571.2 AC243585.2 AC243773.2 AC243829.2 AC243960.1 AC243965.2 AC244250.1 AC245014.1 AC245014.3 AC245187.1 AC245884.10 AC246785.3 ACAA1 ACACA ACACB ACAD10 ACAD11 ACADL ACADM ACADSB
ACADVL ACAN ACAP1 ACAP2 ACAT1 ACBD3 ACBD4 ACBD5 ACCS ACER2 ACIN1 ACKR2 ACKR3 ACLY ACMSD ACOT12 ACOT13 ACOT7 ACOT8 ACOX1 ACOX2 ACOX3 ACP3 ACP6 ACSL1
ACSL3 ACSL5 ACSM2B ACSM3 ACSS2 ACSS3 ACTA2 ACTN4 ACTR10 ACTR1A ACTR3 ACTR3C ACTR5 ACTR8 ACVR1 ACVR1B ACVR2A ADAM10 ADAM12 ADAM15 ADAM2 ADAM21 ADAM22 ADAM32 ADAM6
ADAM7 ADAM7-AS2 ADAM9 ADAMDEC1 ADAMTS1 ADAMTS17 ADAMTS20 ADAMTS6 ADAMTS9 ADAMTS9-AS1 ADAMTSL1 ADAMTSL4-AS2 ADAMTSL5 ADAP2 ADAR ADARB1 ADAT1 ADAT2 ADCK2 ADCK5 ADCY10 ADCY5 ADD1 ADD3 ADD3-AS1
ADGB ADGRA2 ADGRA3 ADGRB3 ADGRD1 ADGRE3 ADGRF1 ADGRF4 ADGRG2 ADGRG6 ADGRL2 ADGRL4 ADH1A ADH1C ADH4 ADH5P3 ADH6 ADH7 ADHFE1 ADI1 ADI1P3 ADIPOQ ADIPOR2 ADISSP ADK
ADNP ADO ADORA1 ADPGK ADRA1A ADRA1D ADRB2 ADSL ADSS2 ADTRP AEBP2 AEN AF096876.1 AF111167.1 AF124730.1 AF129075.1 AF230666.1 AF241725.1 AF287957.1 AFAP1 AFDN AFF1 AFF4 AFF4-DT AFG1L
AFG2B AFG3L2 AFP AGA AGAP1-IT1 AGAP3 AGAP4 AGAP6 AGBL1 AGBL1-AS1 AGBL4 AGBL4-AS1 AGBL5 AGBL5-AS1 AGFG1 AGGF1P4 AGK AGK-DT AGL AGO1 AGO2 AGO3 AGPAT4 AGPAT4-IT1 AGPAT5
AGPS AGPS-DT AGR2 AGT AGTPBP1 AGTR1 AGXT2 AHCTF1 AHCY AHCYL1 AHCYL2 AHDC1 AHI1 AHNAK AHR AHSA1 AHSA2P AIDA AIDAP2 AIG1 AIMP1 AIP AIRIM AIRN AJ003147.2
AJ009632.2 AJ239318.1 AJAP1 AK2 AK4 AK5 AK9 AKAP1 AKAP10 AKAP11 AKAP13 AKAP19 AKAP2 AKAP3 AKAP5 AKAP7 AKIRIN1 AKIRIN1P1 AKIRIN2 AKNAD1 AKR1A1 AKR1B1 AKR1B10 AKR1B15 AKR1C3
AKR1C4 AKR1C6P AKR1C7P AKR1E2 AKR7A3 AKT1S1 AKT2 AKT3 AL008636.1 AL020997.2 AL021026.1 AL022067.1 AL022318.1 AL023693.1 AL023803.3 AL023806.1 AL024474.2 AL031123.2 AL031274.1 AL031280.1 AL031429.2 AL031584.3 AL031651.2 AL031663.3 AL031666.3
AL031667.3 AL031668.1 AL031670.1 AL031673.1 AL031674.1 AL031716.1 AL031722.1 AL033379.1 AL033381.1 AL033384.1 AL034349.1 AL034397.2 AL034428.1 AL035416.1 AL035696.1 AL035701.1 AL049536.1 AL049594.1 AL049648.1 AL049775.3 AL049794.2 AL049835.1 AL049838.1 AL050331.2 AL050343.2
AL050344.1 AL050403.2 AL078581.3 AL078590.1 AL078599.2 AL080251.1 AL080317.1 AL096803.4 AL096814.1 AL096869.3 AL109659.1 AL109811.4 AL109976.1 AL110292.1 AL117332.1 AL117350.1 AL117379.1 AL118558.3 AL121757.2 AL121759.2 AL121768.1 AL121790.1 AL121790.2 AL121809.2 AL121890.3
AL121902.1 AL122010.1 AL122034.1 AL132640.3 AL132671.1 AL132712.1 AL132857.1 AL132989.1 AL133243.1 AL133297.1 AL133304.1 AL133304.2 AL133370.1 AL133372.2 AL133410.1 AL133445.2 AL133551.1 AL135790.1 AL135878.1 AL135905.1 AL135934.1 AL135999.3 AL136298.1 AL136980.1 AL136987.1
AL137001.1 AL137009.1 AL137071.1 AL137798.1 AL137804.1 AL137856.1 AL138762.1 AL138831.1 AL138831.2 AL138899.1 AL138916.1 AL138955.1 AL138957.1 AL138963.4 AL138995.1 AL138999.1 AL139142.1 AL139241.1 AL139246.4 AL139254.1 AL139383.1 AL139384.2 AL139412.1 AL139424.1 AL157378.1
AL157392.3 AL157400.3 AL157762.1 AL157832.2 AL157882.1 AL157884.2 AL157937.1 AL157938.2 AL158042.1 AL158801.3 AL158817.1 AL160004.1 AL160271.2 AL160290.1 AL160291.1 AL160313.2 AL160408.2 AL161421.1 AL161640.1 AL161645.1 AL161668.1 AL161716.1 AL161725.2 AL161729.2 AL161729.4
AL161756.1 AL161757.2 AL161782.1 AL161908.2 AL161937.1 AL161938.1 AL162311.3 AL162400.2 AL162464.1 AL162582.1 AL162591.2 AL162595.2 AL162713.1 AL163953.1 AL352984.1 AL353152.1 AL353600.1 AL353604.1 AL353622.2 AL353708.1 AL353743.2 AL353771.1 AL353801.1 AL353803.2 AL354892.3
AL354919.2 AL354984.1 AL354994.1 AL355112.1 AL355303.1 AL355472.3 AL355490.2 AL355497.2 AL355526.1 AL355581.1 AL355816.2 AL355834.1 AL355974.1 AL356019.1 AL356133.2 AL356289.1 AL356361.2 AL356364.1 AL356421.2 AL356488.2 AL357078.1 AL357314.1 AL357315.1 AL357552.2 AL357832.1
AL358072.1 AL358075.1 AL358176.4 AL358215.2 AL358333.3 AL358472.4 AL359233.1 AL359258.2 AL359532.1 AL359555.1 AL359636.1 AL359636.2 AL359706.1 AL359710.1 AL359715.1 AL359752.1 AL359880.1 AL359881.2 AL359979.1 AL360012.1 AL360013.2 AL360091.1 AL360091.2 AL360091.3 AL360268.2
AL365203.2 AL365258.1 AL365434.1 AL390243.1 AL390294.1 AL390778.2 AL390962.1 AL391069.1 AL391262.1 AL391336.1 AL391704.1 AL391834.1 AL391863.1 AL392046.1 AL392172.1 AL442067.1 AL442071.1 AL442128.2 AL442638.1 AL445223.1 AL445309.1 AL445649.1 AL449266.1 AL450469.1 AL450992.1
AL451047.1 AL451085.1 AL512347.1 AL512488.1 AL513185.1 AL513211.1 AL583810.2 AL583839.1 AL589765.5 AL589935.1 AL589986.1 AL589990.1 AL590302.1 AL590714.1 AL590723.1 AL590730.1 AL591167.1 AL591770.1 AL591848.3 AL592164.1 AL592430.1 AL603832.1 AL603840.1 AL606970.1 AL627171.1
AL627443.1 AL645465.1 AL669970.2 AL670729.2 AL672277.1 AL691482.3 AL713965.1 AL731563.2 AL731575.1 AL732292.2 AL807740.1 AL807757.2 AL807761.3 ALAD ALAS1 ALAS2 ALB ALCAM ALDH18A1 ALDH1A1 ALDH1A2 ALDH1A3 ALDH3A1 ALDH3A2 ALDH3B2
ALDH7A1 ALDH9A1 ALDOA ALDOB ALG10 ALG11 ALG13 ALG1L1P ALG1L9P ALG5 ALG6 ALG8 ALG9 ALK ALKAL2 ALKBH1 ALKBH3 ALKBH3-AS1 ALKBH5 ALKBH8 ALMS1 ALOX12P2 ALOXE3 ALPK1 ALPL
ALS2 AMACR AMBRA1 AMD1 AMDHD1 AMDHD2 AMELX AMPD2 AMPD3 AMPH AMTN AMY2B AMZ2 ANAPC10 ANAPC13 ANAPC2 ANAPC4 ANAPC5 ANG ANGEL1 ANGEL2 ANGPT1 ANGPT2 ANGPTL1 ANGPTL3
ANGPTL6 ANK2 ANK3 ANKAR ANKDD1A ANKDD1B ANKFY1 ANKHD1 ANKHD1-EIF4EBP3 ANKIB1 ANKK1 ANKRA2 ANKRD10 ANKRD12 ANKRD13D ANKRD16 ANKRD17 ANKRD18B ANKRD20A11P ANKRD22 ANKRD23 ANKRD26 ANKRD26P4 ANKRD28 ANKRD31
ANKRD33BP1 ANKRD34A ANKRD34C-AS1 ANKRD36 ANKRD36C ANKRD37 ANKRD39 ANKRD40 ANKRD40CL ANKRD44-IT1 ANKRD46 ANKRD49 ANKRD50 ANKRD54 ANKRD55 ANKRD55-AS1 ANKS1A ANKS1B ANKS6 ANKUB1 ANKZF1 ANLN ANO10 ANO2 ANO4
ANO6 ANP32A ANP32AP1 ANP32B ANP32E ANTXR1 ANTXR2 ANTXRL ANXA1 ANXA10 ANXA2 ANXA3 ANXA4 ANXA5 ANXA7 AOPEP AOX1 AP000146.1 AP000233.1 AP000240.1 AP000254.2 AP000424.2 AP000477.1 AP000640.1 AP000688.3
AP000692.2 AP000766.1 AP000781.1 AP000793.1 AP000894.4 AP000915.2 AP000936.1 AP000941.1 AP000943.1 AP001043.1 AP001063.1 AP001085.1 AP001117.1 AP001157.1 AP001172.1 AP001172.2 AP001178.3 AP001180.2 AP001180.4 AP001208.1 AP001266.1 AP001267.2 AP001267.4 AP001330.4 AP001363.2
AP001372.1 AP001381.1 AP001432.1 AP001439.1 AP001476.3 AP001596.1 AP001596.2 AP001781.1 AP001790.1 AP001922.6 AP002008.1 AP002360.3 AP002433.1 AP002439.1 AP002768.1 AP002892.2 AP002907.1 AP002993.1 AP003031.1 AP003115.1 AP003119.1 AP003168.2 AP003306.1 AP003306.2 AP003354.2
AP003355.2 AP003393.1 AP003469.3 AP003476.1 AP003692.1 AP003973.2 AP004609.3 AP005062.1 AP005131.2 AP005131.4 AP005136.3 AP005137.2 AP005202.1 AP005210.1 AP005242.3 AP005264.4 AP005271.1 AP005432.1 AP005432.2 AP005436.1 AP005436.2 AP005899.1 AP1G1 AP1M1 AP1M2
AP2B1 AP2S1 AP3B1 AP3M1 AP3M2 AP3S1 AP3S1P1 AP3S2 AP4B1 AP4E1 AP4S1 AP5M1 APBA1 APBA2 APBA3 APBB1 APBB2 APC APCDD1L-DT APCS APEH APELA APEX1 APH1A API5
APIP APMAP APOA2 APOD APOF APOH APOL5 APOO APOOL APP APP-DT APPBP2 APPL1 APPL2 APRT AQP2 AQP4-AS1 AQP5 AQP5-AS1 AQP7 AQR ARAP2 ARAP2-AS1 ARB2A ARCN1
AREL1 ARF1 ARF3 ARF4 ARFGAP2 ARFGEF1 ARFGEF1-DT ARFGEF2 ARFIP1 ARG2 ARGFX ARGLU1 ARHGAP10 ARHGAP11B-DT ARHGAP12 ARHGAP15 ARHGAP17 ARHGAP18 ARHGAP19 ARHGAP21 ARHGAP22 ARHGAP25 ARHGAP26 ARHGAP27 ARHGAP29
ARHGAP32 ARHGAP42 ARHGAP5 ARHGDIB ARHGEF1 ARHGEF10 ARHGEF12 ARHGEF26 ARHGEF26-AS1 ARHGEF28 ARHGEF3 ARHGEF3-AS1 ARHGEF37 ARHGEF6 ARHGEF9 ARID1A ARID1B ARID2 ARID4A ARID4B ARID5B ARIH1 ARK2N ARL1 ARL13B
ARL14 ARL14EP ARL14EPP1 ARL15 ARL2BP ARL5B ARL6 ARL6IP1 ARL6IP5 ARL8A ARL8B ARLN ARMC1 ARMC3 ARMC5 ARMC8 ARMC9 ARMH1 ARMH3 ARNT ARNT2 ARPC2 ARPC3 ARPC4 ARPC4-TTLL3
ARPC5 ARPP21 ARPP21-AS1 ARRB2 ARRDC3 ARRDC3-AS1 ARRDC4 ARSB ARSK ART1 ARV1 ASAH1 ASAH2 ASAP1 ASB1 ASB15 ASB17 ASB5 ASB6 ASB7 ASB8 ASCC1 ASCC2 ASCL4 ASF1A
ASH2L ASIC1 ASIC2 ASIC4 ASIP ASMER1 ASNS ASNSD1 ASNSP1 ASPA ASPH ASPHD1 ASPHD2 ASPSCR1 ASTE1 ASTN2-AS1 ASXL1 ASXL2 ATAD2 ATAD2B ATAD3B ATAD5 ATF1 ATF2 ATF3
ATF4 ATF5 ATF6 ATF6-DT ATF7 ATF7-NPFF ATF7IP ATF7IP2 ATG10 ATG12 ATG13 ATG14 ATG16L1 ATG2A ATG2B ATG3 ATG4A ATG4C ATG5 ATG7 ATG9A ATIC ATL1 ATL2 ATM
ATMIN ATMINP1 ATOH7 ATOH8 ATOSB ATOX1 ATP10B ATP10D ATP11A ATP11B ATP11C ATP12A ATP13A1 ATP13A3 ATP13A4 ATP1A1 ATP1A1-AS1 ATP1A2 ATP1B1 ATP1B3 ATP23 ATP2A2 ATP2B1 ATP2B2 ATP2B4
ATP2C1 ATP2C2 ATP5F1B ATP5F1BP1 ATP5F1C ATP5F1E ATP5IF1 ATP5MC1 ATP5MC2 ATP5MC3 ATP5ME ATP5MG ATP5MJ ATP5PB ATP5PBP2 ATP6V0A1 ATP6V0A4 ATP6V0D1 ATP6V0D1-DT ATP6V0E1 ATP6V1A ATP6V1B1 ATP6V1B1-AS1 ATP6V1C2 ATP6V1D
ATP6V1E1 ATP6V1FP2 ATP6V1G1P2 ATP6V1G3 ATP6V1H ATP7B ATP8A1 ATP8A2P2 ATP8B1 ATP8B4 ATP9B ATPAF1 ATR ATRNL1 ATRX ATXN10 ATXN1L ATXN2 ATXN2L ATXN7L1 ATXN7L3B AURKA AURKAIP1 AUTS2 AVIL
AVL9 AVPR1B AVPR1B-DT AXIN2 AZI2 AZIN1 B3GALT1 B3GALT5 B3GALT5-AS1 B3GALT9 B3GAT3 B3GNT4 B3GNT5 B4GALNT2P1 B4GALT3 B4GALT4 B4GAT1 B4GAT1-DT BAALC BAAT BACE1 BACH1-IT1 BACH2 BAD BAG1
BAG3 BAG5 BAHCC1 BAK1 BAMBI BANK1 BANP BAP1 BARD1 BARHL1 BARX2 BASP1 BAX BAZ1A BAZ2A BAZ2B BAZ2B-AS1 BBOX1 BBS1 BBS12 BBS2 BBS4 BBS5 BBS7 BBS9
BBX BCAR1 BCAR3 BCAS2 BCAS3 BCAS3-AS1 BCAT1 BCCIP BCDIN3D BCKDHA BCKDHB BCL11A BCL2 BCL2L1 BCL2L11 BCL2L12 BCL2L13 BCL2L14 BCL2L15 BCL6 BCL7C BCL9 BCLAF1 BCO1 BCO2
BCS1L BDH1 BDKRB1 BDKRB2 BDP1 BECN1 BEND3 BEND3P2 BEND4 BEND5 BEND6 BEST1 BET1 BEX4 BFAR BFSP1 BFSP2 BGLT3 BHLHE22-AS1 BHLHE40 BHLHE41 BICD1 BICD1-AS1 BICDL1 BIK
BIN1 BIRC2 BIRC3 BIRC6 BKGD BLMH BLNK BLOC1S2 BLOC1S5 BLOC1S6 BLTP1 BLVRA BMAL1 BMERB1 BMF BMI1 BMI1P1 BMP2K BMP7 BMPR1A BMPR1B BMPR2 BMS1P1 BMS1P4 BMS1P4-AGAP5
BMX BNIP2 BNIP3L BNIP3P22 BOC BOD1 BOD1L1 BOK BOLA1 BOLA3 BPGM BPHL BPI BPIFB1 BPIFC BPNT1 BPNT2 BPTF BRAF BRCA1 BRCA2 BRD10 BRD2 BRD3OS BRD4
BRD7 BRF1 BRI3 BRI3BP BRI3BPP1 BRINP2 BRINP3 BRINP3-DT BRIP1 BRIX1 BRK1P2 BRMS1L BRPF1 BRSK2 BRWD1 BRWD3 BSDC1 BST1 BTAF1 BTBD1 BTBD10 BTBD16 BTBD3 BTBD3-AS1 BTBD7
BTBD8 BTBD9 BTF3 BTF3L4 BTG3 BTG3-AS1 BTLA BTN3A1 BTN3A2 BTN3A3 BTNL2 BTNL8 BTRC BUB1B BUD31 BUD31P1 BX284668.6 BX323046.1 BX324167.2 BZW1 BZW1-AS1 C10orf113 C10orf143 C10orf67 C10orf88
C10orf88B C10orf90 C11orf40 C11orf52 C11orf58 C11orf65 C11orf68 C11orf71 C11orf91 C11orf98 C12orf56 C12orf57 C12orf60 C12orf74 C12orf75 C12orf75-AS1 C12orf76 C13orf46 C14orf119 C14orf39 C15orf61 C16orf89 C16orf95 C17orf100 C17orf58
C17orf67 C17orf75 C18orf32 C18orf54 C19orf47 C19orf81 C1D C1DP5 C1GALT1 C1orf105 C1orf116 C1orf141 C1orf185 C1orf198 C1orf21 C1orf216 C1orf220 C1orf53 C1orf74 C1orf87 C1QA C1QTNF6 C1QTNF7 C1QTNF7-AS1 C1S
C20orf96 C22orf31 C2CD3 C2CD4C C2CD5 C2orf42 C2orf69 C2orf69P1 C2orf69P4 C2orf72 C2orf76 C2orf80 C2orf92 C3orf38 C3orf49 C3orf52 C3orf70 C3orf85 C4BPB C4orf36 C4orf46 C4orf51 C4orf54 C5 C5orf15
C5orf24 C5orf34 C5orf46 C5orf63 C6orf118 C6orf120 C6orf132 C6orf136 C6orf52 C6orf89 C7 C7orf25 C8A C8orf44 C8orf76 C9 C9orf40 CA1 CA12 CA13 CA14 CA5B CA6 CAAP1 CAB39
CABLES1 CACFD1 CACHD1 CACNA1A CACNA1C-AS4 CACNA1D CACNA1G CACNA1G-AS1 CACNA2D1 CACNB2 CACNB4 CACNG2 CACNG7 CACYBP CADM1 CADM2 CADPS CADPS2 CAGE1 CALB1 CALCOCO1 CALCOCO2 CALD1 CALHM4 CALHM6
CALM1 CALM2 CALU CAMK4 CAMKMT CAMLG CAMP CAMSAP1 CAMSAP2 CAMTA1 CAMTA2 CAND1 CANT1 CANX CAP1 CAP1P1 CAP2 CAPN1 CAPN14 CAPN2 CAPN7 CAPN8 CAPNS1P1 CAPRIN1 CAPRIN2
CAPSL-DT CAPZA1 CAPZA2 CAPZB CARD14 CARD19 CARD6 CARF CARM1 CARMIL1 CARS2 CASC11 CASC2 CASC3 CASC8 CASD1 CASK CASP10 CASP2 CASP3 CASP9 CASQ2 CAST CASTOR3P CASZ1
CAT CATSPERB CATSPERD CATSPERE CAV1 CAV2 CAVIN2 CAVIN4 CBFA2T2 CBFB CBLB CBLIF CBLL1 CBLN2 CBR3 CBR3-AS1 CBR4 CBX1 CBX3 CBX5 CBX8 CBY1 CC2D1B CC2D2A CC2D2B
CCAR1 CCAR2 CCDC102B CCDC106 CCDC110 CCDC112 CCDC12 CCDC122 CCDC125 CCDC126 CCDC14 CCDC146 CCDC149 CCDC15 CCDC150 CCDC152 CCDC158 CCDC159 CCDC163 CCDC171 CCDC178 CCDC183 CCDC190 CCDC192 CCDC195
CCDC196 CCDC198 CCDC24 CCDC28A-AS1 CCDC28B CCDC30 CCDC34 CCDC38 CCDC39-AS1 CCDC40 CCDC47 CCDC57 CCDC59 CCDC6 CCDC62 CCDC66 CCDC69 CCDC81 CCDC82 CCDC88C CCDC91 CCDC92 CCDC93 CCDST CCHCR1
CCL20 CCL24 CCL3-AS1 CCL5 CCL8 CCM2 CCNB1 CCNB1IP1 CCNB3 CCNC CCND1 CCND2 CCND2-AS1 CCNE2 CCNG1 CCNG2 CCNH CCNI CCNJ CCNJL CCNL1 CCNT1 CCNT2 CCNYL1 CCP110
CCPG1 CCR3 CCR5 CCR7 CCT2 CCT5 CCT6A CCT6B CCT7P2 CCT8 CD160 CD163 CD163L1 CD164 CD180 CD2 CD200R1 CD209 CD24 CD276 CD300LF CD320 CD33 CD36 CD38
CD4 CD40LG CD44 CD46 CD47 CD55 CD59 CD6 CD81 CD82 CD83 CD86 CD99L2 CDC123 CDC14B CDC16 CDC20 CDC20-DT CDC23 CDC27 CDC37L1 CDC37L1-DT CDC40 CDC42BPA CDC42EP1
CDC42EP4 CDC42P1 CDC42SE1 CDC42SE2 CDC50B CDC5L CDC6 CDC73 CDCA2 CDCA3 CDCA4P1 CDCA4P3 CDCA7 CDCA7L CDCP2 CDH1 CDH10 CDH11 CDH12 CDH13-AS2 CDH17 CDH18 CDH20 CDH23-AS1 CDH26
CDH3 CDH3-AS1 CDH5 CDH7 CDH9 CDHR3 CDHR4 CDIP1 CDK1 CDK12 CDK14 CDK15 CDK16 CDK17 CDK19 CDK2AP1 CDK5RAP1 CDK5RAP2 CDK6 CDK7 CDKL1 CDKL2 CDKL4 CDKN1B CDKN2B-AS1
CDKN2C CDKN3 CDNF CDPF1 CDR2 CDR2L CDS1 CDS2 CDV3 CDYL CEACAM1 CEACAM19 CEACAM20 CEACAM21 CEBPA-DT CEBPB-AS1 CEBPG CEBPZOS CEDORA CELF1 CELF6 CELSR3 CEMIP2 CENATAC CENPA
CENPB CENPC CENPF CENPH CENPK CENPL CENPM CENPN CENPS CENPS-CORT CENPT CEP104 CEP112 CEP120 CEP126 CEP135 CEP15 CEP152 CEP164 CEP164P1 CEP170 CEP192 CEP290 CEP350 CEP41
CEP44 CEP55 CEP57 CEP57L1 CEP63 CEP76 CEP78 CEP83 CEP83-DT CEP85L CEP95 CEP97 CEPT1 CER1 CERS5 CERS6-AS1 CERT1 CES4A CES5A CETN3 CETN3-AS1 CFAP100 CFAP107 CFAP141 CFAP20
CFAP20DC CFAP221 CFAP251 CFAP36 CFAP410 CFAP418-AS1 CFAP43 CFAP44 CFAP45 CFAP52 CFAP53P1 CFAP54 CFAP57 CFAP61 CFAP65 CFAP65-AS1 CFAP68 CFAP69 CFAP70 CFAP90 CFAP91 CFAP92 CFB CFDP1 CFH
CFL1 CFLAR CFLAR-AS1 CFTR CGB7 CGGBP1 CGRRF1 CHAC2 CHADL CHAF1A CHAMP1 CHCHD3 CHCHD4P5 CHCHD6 CHCT1 CHD1 CHD1L CHD2 CHD4 CHD5 CHD6 CHD7 CHD8 CHD9 CHD9NB
CHDH CHEK1 CHEK2 CHIA CHIC2 CHKA CHKB CHKB-CPT1B CHKB-DT CHL1 CHMP3 CHMP4B CHMP4C CHMP7 CHN1 CHORDC1 CHP1 CHP1P3 CHPF2 CHPT1 CHRDL2 CHRM1-AS1 CHRM3 CHRM5 CHRNA2
CHRNA9 CHRNB3 CHRNB4 CHST10 CHST11 CHTF18 CHTOP CHUK CHURC1 CHURC1-FNTB CIAO1 CIAO3 CIAPIN1 CIBAR1-DT CIITA CILK1 CIMAP1C CINP CIP2A CIPC CIROZ CISD1 CISTR CKMT2-AS1 CLASP1
CLASP2 CLCA1 CLCA2 CLCA4 CLCA4-AS1 CLCC1 CLCN3 CLCN4 CLCN5 CLCN6 CLDN10 CLDN11 CLDN22 CLDN23 CLDN25 CLDN4 CLDN6 CLDN7 CLDN8 CLEC12A CLEC16A CLEC19A CLEC2A CLEC2B CLEC2D
CLGN CLINT1 CLIP1 CLIP4 CLK1 CLK3 CLK4 CLLU1 CLLU1-AS1 CLMN CLN3 CLN5 CLN8 CLNK CLNS1A CLOCK CLP1 CLPB CLPTM1L CLRN1 CLSTN1 CLSTN2 CLSTN3 CLTA CLTC
CLTCL1 CLU CLUHP3 CLUL1 CLVS1 CLXN CLYBL CMAHP CMC1P2 CMC2 CMC4 CMPK2 CMTM8 CMTR1 CMTR2 CMYA5 CNBD2 CNDP2 CNEP1R1 CNIH1 CNIH3 CNKSR3 CNN2P6 CNNM1 CNNM3
CNNM4 CNOT1 CNOT10 CNOT12 CNOT2 CNOT4 CNOT6 CNOT7 CNOT8 CNP CNPY1 CNPY3 CNST CNTD1 CNTN1 CNTN2 CNTN4 CNTN5 CNTNAP2 CNTNAP3 CNTNAP3B CNTNAP4 CNTRL CNTROB COA1
COA4 COA5 COA6 COA7 COA8 COBLL1 COCH-AS1 COG1 COG2 COG3 COG5 COG7 COL10A1 COL11A1 COL16A1 COL17A1 COL19A1 COL21A1 COL24A1 COL28A1 COL4A2 COL4A5 COL4A6 COL5A2 COL6A4P1
COL6A5 COL9A3 COLEC11 COLGALT1 COMMD1 COMMD2 COMMD3 COMMD3-BMI1 COMMD4 COMMD6 COMMD8 COMP COP1 COPB1 COPB2 COPB2-DT COPS3 COPS3P1 COPS4 COPS5 COPS7A COPS7B COPS8 COPS8-DT COPZ1
COQ3 COQ5 COQ6 COQ7 COQ8A COQ8B COQ9 CORIN CORIN-AS1 CORO1C CORO2A COX11 COX16 COX17 COX18 COX20 COX4I1 COX4I1P2 COX5B COX6B1 COX6B2 COX7A2 COX7A2L COX7B COX7B2
COX7C COX7CP3 COXFA4 CP CPA2 CPA3 CPAMD8P1 CPAP CPB1 CPD CPE CPEB2 CPEB2-DT CPEB3 CPEB4 CPED1 CPLANE1 CPLANE2 CPLX4 CPNE1 CPNE3 CPNE4 CPNE6 CPNE7 CPNE8
CPOX CPQ CPSF2 CPSF3 CPSF6 CPT2 CPVL CR2 CR936218.2 CRACD CRADD CRAT CRAT37 CRB1 CRB3P1 CRBN CREB1 CREB3L2-AS1 CREB3L3 CREB3L4 CREB5 CREBBP CREBL2 CREBZF CREG1
CREM CRIM1 CRIP2 CRISP3 CRISPLD2 CRLF2 CRLF3 CRLS1 CROT CRTAM CRTAP CRTC3 CRY1 CRYBG2 CRYBG3 CRYGA CRYGC CRYGS CRYL1 CRYZL1 CRYZL2P-SEC16B CS CSAD CSDE1 CSE1L
CSE1L-DT CSF1R CSF2RA CSF3R CSGALNACT1 CSGALNACT1-AS1 CSKMT CSMD1 CSMD2-AS1 CSN1S1 CSN1S2AP CSN2 CSNK1A1 CSNK1D CSNK1G3 CSNK2A1 CSNK2A2 CSP2 CSPP1 CSRNP2 CSRP1 CST12P CST3 CSTA CSTF1
CSTF2T CT45A11P CT69 CT75 CTB-30L5.1 CTBP1-DT CTBP2 CTDNEP1 CTDSPL CTDSPL2 CTNNA1 CTNNA2 CTNNA3 CTNNAL1 CTNNB1 CTNNBIP1-AS1 CTNNBL1 CTNND1 CTPS1 CTR9 CTSA CTSB CTSE CTSH CTSL
CTSS CTTNBP2 CTTNBP2NL CTXN3 CUBN CUBNP3 CUL1 CUL2 CUL3 CUL4B CUL5 CUL9 CUX1 CUX2 CUZD1 CWC27 CWF19L2 CX3CL1 CXCL1 CXCL10 CXCL11 CXCL13 CXCL2 CXCL3 CXCL8
CXCL9 CXCR6 CXXC1 CXXC5 CYB5B CYB5D1 CYBB CYCSP53 CYFIP1 CYFIP2 CYGB CYLD CYLD-AS1 CYMP CYP11A1 CYP19A1 CYP1A2 CYP27A1 CYP2B7P CYP2C61P CYP2E1 CYP2J2 CYP2R1 CYP2S1 CYP3A4
CYP3A43 CYP3A5 CYP3A51P CYP3A52P CYP4A11 CYP4A22 CYP4A44P CYP4B1 CYP4F11 CYP4F2 CYREN CYSLTR2 CYTH1 CYTH3 CYTIP CZIB DAAM1 DAB1 DAB1-AS1 DAB2 DAB2IP DAD1 DAG1 DAGLB DAP
DAP-DT DAP3 DAPK1 DAPK2 DAPL1 DAPP1 DARS1 DARS1-AS1 DARS2 DAZAP1 DBF4 DBF4B DBI DBIL5P DBNDD1 DBNL DBR1 DCAF1 DCAF10 DCAF11 DCAF13 DCAF16 DCAF17 DCAF5 DCAF6
DCAF8 DCAF8L2 DCBLD1 DCC DCDC1 DCLK1 DCLRE1A DCLRE1B DCLRE1C DCN DCP1A DCP1B DCP2 DCPH1 DCSTAMP DCTD DCTN1 DCTN1-AS1 DCTN2 DCTN4 DCTN6 DCTPP1 DCUN1D1 DCUN1D4 DCUN1D5
